Organism: Saccharomyces cerevisiae S288C
Source: Saccharomyces Genome Database phenotype annotations

Genes whose perturbation gives this phenotype (3):
- GAL1 (galactokinase): null, classical genetics PMID:18811659
- GAL4 (galactose-responsive transcription factor GAL4): null, classical genetics PMID:18811659
- GRE3 (trifunctional aldehyde reductase/xylose reductase/glucose 1-dehydrogenase (NADP(+))): overexpression, classical genetics PMID:18811659

Phenotype: resistance to chemicals: increased (galactose | lithium chloride)
Parent terms: is a resistance to chemicals: increased
